Phenotype GeneRIF
Organism: Danio rerio
Source: FishEnrichr
Each entry lists genes linked to the term through PubMed papers that mention both.

sfrp5, fgf8a, fgf3, gcm2, nav3, nipblb (endodermal digestive tract morphogenesis)
scfd1, iars1, zar1, amfra, tars1 (endoplasmic reticulum unfolded protein response)
clint1a, synj1, gpr183a, pllp, pi4k2b, clstn1 (endosomal transport)
dre-mir-9-1, lpar6, fli1, vegfaa, lef1 (endothelial cell differentiation)
gfi1b, mmp2, tgfb1a, tgfb3, mmp9, gata2b, gpr183a, tgfb1b (endothelial to hematopoietic transition)
dre-mir-26a-1, cdh5, thsd7aa, amotl2a, adgrg6, tmsb4x (endothelial tube morphogenesis)
LOC100331635, yy1a, havcr1, jmjd6 (engulfment of apoptotic cell)
sox10, ret, rad21a, med24, ptf1a, elp1, chd7, mapk10 (enteric neuron)
ascl1a, fabp2, cav1, fgfr2, nr1h3, fabp1b.1, myo5b (enterocyte)
ascl1a, dhrs9, fgfr2, rdh1, apc, klf4, cdx1b (enterocyte differentiation)
septin7b, neurod1, fgfr2, fgf1a, sox9b, ascl1a (enteroendocrine cell differentiation)
urp2, urp1, sox11b, gfap, nherf1a, mvp, sox2 (ependymal cell)
pax2a, sox3, foxi1, fgf24, irx4a, pax8 (epibranchial field)
dlx4b, dlx3b, snw1, bmper, and2, and1 (epidermal cell fate specification)
mir126a, sox10, 192346, wnt4, foxi1, sox5 (epithelial cell morphogenesis)
192346, nphp4, crb2b, crb2a, crb3a (epithelial cilium movement)
sp8a, sp9, cfl1l, myh11a, ap1b1, stx16, atp1a1a.1 (epithelial structure maintenance)
tmem88a, blvrb, ism1, blvra, hmox1a (erythrocyte development)
jak2a, fli1, lef1, blvrb, blvra, hmox1a (erythrocyte differentiation)
gata2a, dpy30, ism1, aggf1, csrnp1a, zbtb33, kdm6bb, spi1b (erythroid lineage cell)
cdx1b, pax3b, agr2, fgf10a, irf6, st3gal7, ihha, fgf10b (esophagus)
gpc4, prickle1a, mmp14a, pard3ab, ttc8, wnt11, vangl2 (establishment of planar polarity)
gpc4, thbs4b, gja1b, serpinh1b, prickle1a, tfpi2, mmp11a, mmp11b (extracellular matrix organization)
vps18, sox32, trappc11, fgf10a, nf2b (extrahepatic duct)
192346, guca1ab.1, noctb, cc2d2a, rab8a, nocta (eye photoreceptor cell)
192346, rho, kif7, kif3a, kif17 (eye photoreceptor cell development)
192346, wnt4, foxi1, ltk, gdf6a, zic2a (face development)
plxnb2b, mab21l2, mab21l1, pcdh17, plxnb2a.1, lrp2a, chd7 (facial ganglion)
mir126a, lyve1b, vegfc, vegfd (facial lymphatic vessel)
ar, mir34a, npr2, gsk3ab, gper1 (female sex differentiation)
bmp2b, mapk1, mapk3, vrtn, pnrc2, cfdp1 (fertilized egg)
cyp1c2, cxcr4b, ahr2, pcgf1, col9a1b, cyp1c1, notch3, hspa12b (fin vasculature)
kif11, tbx16, shha, tbxta, sulf1, gata2b, draxina (floor plate)
enpp2, kif11, tbx16, shha, tbxta, sulf1, gata2b (floor plate development)
urp2, urp1, kif11, foxa2, gli2a, ihhb, foxa3 (floor plate neural tube)
192346, pitx2, gata3, fgf8a, vsx1, sema6a, ptpro, plxna2 (forebrain cell migration)
pth4, 192346, gper1, gdf6a, bsx (forebrain development)
kctd13, dre-mir-9-1, pth4, vegfaa, lef1, gper1, gdf6a (forebrain morphogenesis)
dre-mir-9-1, pth4, otpb, vegfaa, lef1, otpa (forebrain neuron development)
dre-mir-9-1, pth4, vegfaa, lef1, casp8, rtn4b (forebrain neuron differentiation)
